GO term: small nuclear ribonucleoprotein complex
Species: Candida albicans SC5314
Database: Gene Ontology annotations
Description: A ribonucleoprotein complex that contains at least one RNA of the small nuclear RNA (snRNA) class and as well as its associated proteins. These are typically named after the snRNA(s) they contain, e.g. U1 snRNP, U4/U6 snRNP, or 7SK snRNP. Many, of these complexes become part of the spliceosome involved in splicing of nuclear mRNAs. Others are involved in regulation of transcription elongation or 3'-end processing of replication-dependent histone pre-mRNAs.
Identifier: GO:0030532
Synonyms: small nuclear ribonucleoprotein; snRNP
Parent terms: is a Sm-like protein family complex; is a nuclear protein-containing complex; is a ribonucleoprotein complex
Child terms with annotated genes: spliceosomal snRNP complex (51)
Aspect: cellular component
Evidence codes: IEA electronic annotation

Genes annotated directly (1):
- SMD2 (mRNA splicing protein): part of, IEA

Further genes annotated to more specific terms (50):
- C2_04070C_A
- C4_06180C_A
- CAALFM_C101850CA (uncharacterized protein)
- CAALFM_C104120CA (U2 snRNP complex subunit)
- CAALFM_C108890CA (U2 snRNP complex subunit)
- CAALFM_C112670CA (U4/U6-U5 snRNP complex subunit)
- CAALFM_C202300WA (U4/U6-U5 snRNP complex subunit)
- CAALFM_C206650CA (U4/U6-U5 snRNP complex subunit)
- CAALFM_C206790WA (U2 snRNP complex subunit)
- CAALFM_C300660WA (U2 snRNP complex subunit)
- CAALFM_C305540CA (uncharacterized protein)
- CAALFM_C305940CA (uncharacterized protein)
- CAALFM_C401280CA (uncharacterized protein)
- CAALFM_C403150WA (mRNA-binding U2 snRNP complex subunit)
- CAALFM_C500920WA (U4/U6-U5 snRNP complex subunit)
- CAALFM_C502810WA (U4/U6-U5 snRNP complex subunit)
- CAALFM_C503110CA (mRNA splicing protein)
- CAALFM_C603910CA (U2 snRNP complex subunit)
- CAALFM_CR06970CA (U5 snRNP complex subunit)
- CAALFM_CR10060WA (U2 snRNP complex subunit)
- CR_00500C_A
- CR_03190C_A
- EXM2 (Exm2p)
- LEA1 (U2 snRNP complex subunit)
- LSM4
- LSM5
- LSM6 (U4/U6-U5 snRNP complex subunit)
- LSM7
- PBP2 (Pbp2p)
- PRP11
- PRP18
- PRP3 (U4/U6-U5 snRNP complex subunit)
- PRP39 (Prp39p)
- PRP4
- PRP40
- PRP42 (mRNA splicing protein)
- PRP8 (U4/U6-U5 snRNP complex subunit)
- SMB1
- SMD1
- SMD3 (mRNA splicing protein)
- SME1
- SMX2
- SMX4 (U4/U6-U5 snRNP complex subunit)
- SNP1
- SNP3 (Sm-like protein)
- SNR6 (ncRNA)
- SNU114 (U5 snRNP GTPase)
- SNU13
- SNU66
- YSF3
